# ZNF322

Organism: Homo sapiens
Source: Harmonizome dataset ChEA Transcription Factor Targets
Set type: transcription factor
Association: target gene-transcription factor associations from low-throughput or high-throughput transcription factor functional studies
Measurement: association by data aggregation

zinc finger protein 322. ZNF322A is a member of the zinc-finger transcription factor family and may regulate transcriptional activation in MAPK (see MAPK1; MIM 176948) signaling pathways (Li et al., 2004 [PubMed 15555580]).[supplied by OMIM, Mar 2008] (NCBI Entrez Gene Database, 79692)

Genes (76):
TFAP4, NEDD4L, FILIP1L, LITAF, VCP, CHL1, SMO, RNF7, SORCS1, MAP2K6, HS6ST3, PCBP2, MCM10, ATXN7L3B, TRHDE, CADPS, ZSCAN10, CRPPA, C17orf67, ROS1, PPP2R2B, MDGA2, ZC3H7A, SOCS6, PATZ1,
USP6NL, NALCN, PSMD3, RIMS1, DOP1B, ZFX, ROR2, KIAA0825, TMPRSS9, INO80D, LAMA1, PKD1, WNT7B, KCNH1, TENT5C, LRP1B, CDK5RAP2, GRIA1, TMEM125, ABHD6, PPP1R9A, PLXNC1, LARS2, CDK8, SALL4,
HECTD1, MID1, WWOX, HM13, PDE1C, SULF2, IMMP2L, SFI1, PTPRM, DIS3L, GREB1, ZNF322, KIF26B, KCTD16, BARD1, HSD11B1, EIF4ENIF1, MYO3A, TCP10L3, CLK3, KDELR1, PAFAH1B1, PRCC, BBOX1, PGK1,
DLGAP2

Link: http://www.ncbi.nlm.nih.gov/gene/79692
